Organism: Macaca mulatta
Source: Gene Ontology annotations
Aspect: molecular function
Evidence codes: IBA biological aspect of ancestor; IEA electronic annotation

Genes annotated directly (5):
- METTL16: enables, IBA; IEA
- TMT1A: enables, IEA
- METTL14: enables, IEA
- HPD (4-hydroxyphenylpyruvate dioxygenase): enables, IEA
- METTL3: enables, IEA; IBA

GO term: mRNA m(6)A methyltransferase activity
Catalysis of the reaction: an adenosine in mRNA + S-adenosyl-L-methionine = an N(6)-methyladenosine in mRNA + H+ + S-adenosyl-L-homocysteine. This activity is the methylation of adenines in mRNA with the consensus sequence RRACH, where R is a purine, and H is C, A, or U.
Identifier: GO:0001734
Synonyms: mRNA (N6-adenosine)-methyltransferase activity
Parent terms: is a mRNA methyltransferase activity
